thoracic ganglion TH neuron, peripheral nervous system
Homo sapiens, Human Reference Atlas ASCT+B tables

Located in: thoracic ganglion
Organ: peripheral nervous system
References: Schalling (1989) http://dx.doi.org/10.1073/pnas.86.11.4302; http://dx.doi.org/10.1073/pnas.86.11.4302

Protein markers (1):
- TH (tyrosine hydroxylase)
